Organism: Homo sapiens
Source: Enrichr library Orphanet Augmented 2021
Set type: genes associated with a disease
Resource: http://www.orphadata.org/

Genes (100):
ABCC8, ACTL6B, ADCY1, ADCY5, ADGRA1, APLP1, ARFGEF3, ARHGAP44, ARHGDIG, ASPNAT, BRSK2, BSN, CACNA1B, CAMK2B, CAMKV, CASKIN1, CDH22, CDK5R2, CELF3, CERS1, CHD5, CHGA, CHRNA4, CLVS2, CNTFR,
COBL, CPLX1, CPLX2, CRHR1, CSPG5, CTNND2, DPYSL5, DUSP26, EEF1A2, EPHA10, EPHA8, GABRD, GRIK3, GRIN1, HAPLN2, HID1, HMGCLL1, HPCA, HRH3, HS6ST3, IGSF21, INPP5J, JPH3, KCNC1, KCNJ11,
KCNQ2, KIF1A, LINGO1, LONRF2, MAPK4, MAPK8IP2, MAPT, MCF2L, MSI1, MYT1, NALF2, NKAIN1, NOL4, NSG2, OGDHL, PDIA2, PGBD5, PHF21B, PLEKHH1, PPP2R2C, PRR36, RBFOX1, REEP1, RIMKLA, RIMS4,
SCRT1, SEPTIN3, SH3GL2, SLC8A2, SNAP91, SNCB, SPTBN4, SRCIN1, ST8SIA3, STXBP5L, SYP, SYT13, SYT3, SYT4, SYT7, TMEM151B, TMEM178B, TMEM179, TMEM59L, TTBK1, UBE2QL1, UNC13A, VWA5B2, WNK2, ZDHHC22

Gene set: DEND syndrome ORPHA:79134
